Relations of Homo sapiens ITGA9 in curated interaction databases, through Pathway Commons

ITGA9 interacts with ADAM12 (HPRD) [PMID 10944520]; ADAM15 (HPRD) [PMID 11882657]; ADAM2 (HPRD) [PMID 11882657]; ADAM9 (HPRD) [PMID 11882657]; ALDH1A3 (IntAct/BioGRID) [PMID 28514442, 33961781]; CALML5 (IntAct/BioGRID) [PMID 28514442, 33961781]; EVPL (IntAct/BioGRID) [PMID 28514442, 33961781]; HNF4A (BIND) [PMID 14988562]; HSPA5 (IntAct/BioGRID) [PMID 28514442, 33961781]; IGKC (IntAct) [PMID 28514442]; IGLL5 (IntAct/BioGRID) [PMID 28514442, 33961781]; ITGB1 (BIND/IntAct/BioGRID/HPRD) [PMID 8245132, 8798654, 9565552, 10209034, 10593924, 10944520 and 5 more]; IVL (IntAct/BioGRID) [PMID 28514442, 33961781]; KIT (IntAct) [PMID 31585087]; KLK10 (IntAct/BioGRID) [PMID 28514442, 33961781]; LCN2 (IntAct/BioGRID) [PMID 28514442, 33961781]; LGALS1 (BioGRID) [PMID 33961781]; MERTK (IntAct) [PMID 31585087]; NGF (BioGRID) [PMID 18230652]; NGFR (BioGRID) [PMID 25748048]; PCYOX1L (IntAct/BioGRID) [PMID 28514442]; PPM1G (IntAct/BioGRID) [PMID 28330616]; PSMD10 (BioGRID) [PMID 28514442]; PXN (HPRD) [PMID 11598204]; SAT1 (HPRD) [PMID 15479742].
ITGA9 interacts with SERPINB3 (BioGRID) [PMID 33961781]; SERPINB4 (IntAct/BioGRID) [PMID 28514442, 33961781]; SMOC1 (IntAct/BioGRID) [PMID 28514442]; SPP1 (HPRD) [PMID 10593924]; SPRR1B (IntAct/BioGRID) [PMID 28514442, 33961781]; SPRR2D (BioGRID) [PMID 33961781]; TNC (HPRD) [PMID 9565552]; TUBA4A (IntAct/BioGRID) [PMID 28514442]; VCAM1 (HPRD) [PMID 10209034]; VEGFD (HPRD) [PMID 15590642].
ITGA9 is in a complex with ADAM12 (CORUM) [PMID 10944520]; ADAM15 (CORUM) [PMID 11882657]; ADAM8 (CORUM) [PMID 16995821]; ADAM9 (CORUM) [PMID 11882657]; ITGB1 (IntAct/CORUM) [PMID 8798654, 9565552, 10209034, 10944520, 11882657, 12297042 and 5 more]; SPP1 (CORUM) [PMID 16005200]; TNC (CORUM) [PMID 9565552]; VCAM1 (CORUM) [PMID 10209034]; VEGFA (CORUM) [PMID 15590642]; VEGFC (CORUM) [PMID 15590642]; VEGFD (CORUM) [PMID 15590642].